# Desbuquois Dysplasia 1

Organism: Rattus norvegicus
Source: Rat Genome Database disease ontology annotations
Evidence codes: ISO sequence orthology

Desbuquois dysplasia (DBQD) is an autosomal recessive chondrodysplasia belonging to the multiple dislocation group and characterized by severe prenatal and postnatal growth retardation (stature less than -5 SD), joint laxity, short extremities, and progressive scoliosis. The main radiologic features are short long bones with metaphyseal splay, a 'Swedish key' appearance of the proximal femur (exaggerated trochanter), and advanced carpal and tarsal bone age with a delta phalanx. Desbuquois dysplasia-1 (DBQD1) is caused by homozygous or compound heterozygous mutation in the CANT1 gene on chromosome 17q25. (OMIM)

Genes annotated directly (2):
- Cant1 (calcium activated nucleotidase 1): ISO from OMIM; ISO from ClinVar PMID:17576681
- Xylt1 (xylosyltransferase 1): ISO from ClinVar PMID:16199547

Identifier: DOID:9007521
Synonyms: DBQD1
Parent terms: is a Desbuquois dysplasia
